# monoatomic cation channel activity

Organism: Xenopus tropicalis
Source: Gene Ontology annotations
Aspect: molecular function
Evidence codes: IBA biological aspect of ancestor; IEA electronic annotation

Enables the energy-independent facilitated diffusion of a monoatomic cation through a transmembrane aqueous pore or channel.

Genes annotated directly (4):
- pkd1l1 (polycystin 1 like 1, transient receptor potential channel interacting): contributes to, IBA
- pkd1 (polycystin 1, transient receptor potential channel interacting): contributes to, IBA
- LOC100496797 (polycystin-1): contributes to, IBA
- nalcn (sodium leak channel, non selective): enables, IEA; IBA

Genes annotated directly: enables, IEA (11):
mcoln1, mcoln2, mcoln3, scn1a, scn2a, scn3a, scn4a, scn5a, scn8a, trpc3, trpc6

Genes annotated directly: enables, IBA (6):
unc80 calhm5 calhm6 calhm2 calhm3 calhm1

Further genes annotated to more specific terms (282):
abcc9, ano10, ano6, asic1, asic2, asic4, asic5, atp5f1a, atp5f1b, atp5f1c, atp5f1d, atp5f1e, atp5me, atp5mf, atp5pb, atp5pd, atp5po, ATP6, cachd1, cacna1a, cacna1b, cacna1c, cacna1e, cacna1f, cacna1g,
cacna1h, cacna1i, cacna1s, cacna2d1, cacna2d2, cacna2d3, cacna2d4, cacnb1, cacnb2, cacnb3, cacnb4, cacng1, cacng2, cacng3, cacng4, cacng5, cacng7, cacng8, cat1, chrna1, chrna1.2, chrna10, chrna2, chrna3l, chrna4,
chrna5, chrna6, chrna7, chrna9, chrnb1, chrnb2, chrnb3, chrnb4, chrnd, chrne, chrng, cnga1, cnga2, cnga3, cnga4, cngb1, cngb3, faim2, ghitm, grik1, grik2, grik3, grik4, grik5, grina,
hcn1, hcn2, hcn4, htr3a, htr3b, hvcn1, inhbc, itpr1, itpr2, itpr3, kcna1, kcna10, kcna2, kcna3, kcna4, kcna5, kcna6, kcna7, kcnab1, kcnab2, kcnab3, kcnb1, kcnb2, kcnc1, kcnc2,
kcnc4, kcnd1, kcnd2, kcnd3, kcne1, kcne2, kcne3, kcne4, kcnf1, kcng1, kcng2, kcng3, kcng4, kcnh1, kcnh2, kcnh3, kcnh4, kcnh5, kcnh6, kcnh7, kcnh8, kcnj1, kcnj10, kcnj11, kcnj12,
kcnj13, kcnj14, kcnj15, kcnj16, kcnj2, kcnj20, kcnj22, kcnj3, kcnj4, kcnj5, kcnj6, kcnj8, kcnj9, kcnk1, kcnk10, kcnk12, kcnk13, kcnk15, kcnk16, kcnk18, kcnk2, kcnk3, kcnk4, kcnk5, kcnk6,
kcnk7, kcnk9, kcnma1, kcnmb1, kcnmb2, kcnmb3, kcnmb4, kcnn1, kcnn2, kcnn3, kcnn4, kcnq1, kcnq2, kcnq3, kcnq4, kcnq5, kcns1, kcns2, kcns3, kcnt1, kcnt2, kcnt2l, kcnv1, kcnv2, LOC100487782,
LOC100489771, LOC100491227, LOC100492237, LOC100492899, LOC100492908, LOC100494007, LOC100494266, LOC100494817, LOC100495031, LOC100495085, LOC100496331, LOC100496487, LOC100497714, LOC100497753, LOC100497855, LOC101730557, LOC101731449, LOC101731452, LOC101731580, LOC101731639, LOC101731658, LOC101732933, LOC101734375, LOC105947252, LOC105947301,
LOC108644721, LOC116408890, LOC116410223, LOC116410385, LOC116411522, LOC116411739, LOC116412277, lrrc52, mcu, mcub, mtnap1, nalf1, nalf2, orai1, orai2, otop1, otop1.2, otop2, otop3, p2rx1, p2rx2, p2rx4, p2rx5, p2rx6, p2rx7,
p2rx7.2, pkd1l2, pkd1l3, pkd2, pkd2l1, rhbdf1, ryr1, ryr3, scnn1a, scnn1b, scnn1d, scnn1g, scnn1gl, slc24a1, slc24a2, slc24a4, slc24a5, snap25, tmbim1, tmbim4, tmbim6, tmc1, tmc2l, tmco1, tmem123,
tmem37, tmem38a, tmem38b, tmem63a, tmem63b, tmem63c, tpcn1, tpcn2, trpc1, trpc2, trpc4, trpc5, trpm1, trpm2, trpm2l, trpm3, trpm4, trpm6, trpm7, trpm8, trpv1, trpv2, trpv3, trpv4, trpv4l,
trpv4l.2, trpv4l.3, trpv5, trpv6, XB5727110, XB5813854, XB5892783

Identifier: GO:0005261
Synonyms: cation diffusion facilitator activity
Parent terms: is a monoatomic ion channel activity; is a monoatomic cation transmembrane transporter activity
Child terms with annotated genes: calcium channel activity (91); potassium channel activity (121); sodium channel activity (35); proton channel activity (21); voltage-gated monoatomic cation channel activity (130); ligand-gated monoatomic cation channel activity (113); mechanosensitive monoatomic cation channel activity (2)
